Organism: Homo sapiens
Source: miEAA, miRPathDB GO Biological process mature

microRNAs (81):
hsa-miR-124-3p, hsa-miR-203a-3p, hsa-miR-92a-2-5p, hsa-miR-200c-3p, hsa-miR-101-3p, hsa-miR-126-3p, hsa-miR-144-5p, hsa-miR-422a, hsa-miR-186-5p, hsa-miR-155-5p, hsa-miR-342-5p, hsa-miR-5003-5p, hsa-miR-196b-5p, hsa-miR-125b-1-3p, hsa-miR-21-5p, hsa-miR-200a-3p, hsa-miR-125b-5p, hsa-miR-152-3p, hsa-miR-133a-5p, hsa-miR-206, hsa-miR-34a-3p, hsa-miR-18a-5p, hsa-miR-223-3p, hsa-miR-224-5p, hsa-miR-218-5p,
hsa-miR-29b-3p, hsa-miR-181a-5p, hsa-miR-487b-3p, hsa-miR-4664-5p, hsa-miR-19a-3p, hsa-miR-141-3p, hsa-miR-148a-3p, hsa-miR-378a-3p, hsa-miR-31-5p, hsa-miR-4782-3p, hsa-miR-133b, hsa-miR-200b-3p, hsa-miR-30b-5p, hsa-miR-29a-3p, hsa-miR-494-3p, hsa-miR-495-3p, hsa-miR-199a-5p, hsa-miR-144-3p, hsa-miR-200a-5p, hsa-miR-491-5p, hsa-miR-219a-5p, hsa-miR-140-5p, hsa-miR-128-1-5p, hsa-miR-6761-3p, hsa-miR-153-3p,
hsa-miR-452-5p, hsa-miR-574-3p, hsa-miR-199b-5p, hsa-miR-1471, hsa-miR-204-5p, hsa-miR-30c-5p, hsa-miR-8089, hsa-miR-135a-5p, hsa-miR-145-5p, hsa-miR-146a-5p, hsa-miR-451a, hsa-miR-3618, hsa-miR-34a-5p, hsa-miR-221-3p, hsa-miR-30a-5p, hsa-miR-9-5p, hsa-miR-543, hsa-miR-296-5p, hsa-miR-130a-3p, hsa-miR-205-5p, hsa-miR-10a-3p, hsa-miR-744-5p, hsa-miR-138-5p, hsa-miR-29c-3p, hsa-miR-1-3p,
hsa-miR-4693-5p, hsa-miR-6740-5p, hsa-miR-5701, hsa-miR-410-3p, hsa-miR-22-3p, hsa-miR-429

microRNA set: tissue morphogenesis
